Tubular Cell Dysfunction in Progressive Diabetic Nephropathy
Homo sapiens, Enrichr library Elsevier Pathway Collection

Set type: genes taking part in a curated pathway
Resource: http://www.transgene.ru/disease-pathways/

Genes (47):
- AGER (advanced glycosylation end-product specific receptor)
- AKT1 (AKT serine/threonine kinase 1)
- CDC42 (cell division cycle 42)
- FN1 (fibronectin 1)
- FOS (Fos proto-oncogene, AP-1 transcription factor subunit)
- GRB2 (growth factor receptor bound protein 2)
- IL1A (interleukin 1 alpha)
- IL6 (interleukin 6)
- JAK1 (Janus kinase 1)
- JAK2 (Janus kinase 2)
- JUN (Jun proto-oncogene, AP-1 transcription factor subunit)
- KRAS (KRas proto-oncogene, GTPase)
- MAP2K1 (mitogen-activated protein kinase kinase 1)
- MAP2K2 (mitogen-activated protein kinase kinase 2)
- MAP3K1 (mitogen-activated protein kinase kinase kinase 1)
- MAPK1 (mitogen-activated protein kinase 1)
- MAPK3 (mitogen-activated protein kinase 3)
- MMP12 (matrix metallopeptidase 12)
- MMP2 (matrix metallopeptidase 2)
- MMP3 (matrix metallopeptidase 3)
- MMP9 (matrix metallopeptidase 9)
- MYC (MYC proto-oncogene, bHLH transcription factor)
- NFKBIA (NFKB inhibitor alpha)
- NOX4 (NADPH oxidase 4)
- PDPK1 (3-phosphoinositide dependent protein kinase 1)
- PIAS1 (protein inhibitor of activated STAT 1)
- PIAS2 (protein inhibitor of activated STAT 2)
- PIAS3 (protein inhibitor of activated STAT 3)
- PIAS4 (protein inhibitor of activated STAT 4)
- PRKCA (protein kinase C alpha)
- PTPN6 (protein tyrosine phosphatase non-receptor type 6)
- SHC1 (SHC adaptor protein 1)
- SLC2A1 (solute carrier family 2 member 1)
- SMAD2 (SMAD family member 2)
- SMAD3 (SMAD family member 3)
- SMAD4 (SMAD family member 4)
- SOS1 (SOS Ras/Rac guanine nucleotide exchange factor 1)
- SP1 (Sp1 transcription factor)
- SRC (SRC proto-oncogene, non-receptor tyrosine kinase)
- STAT1 (signal transducer and activator of transcription 1)
- STAT3 (signal transducer and activator of transcription 3)
- STAT4 (signal transducer and activator of transcription 4)
- STAT5A (signal transducer and activator of transcription 5A)
- STAT5B (signal transducer and activator of transcription 5B)
- TGFB1 (transforming growth factor beta 1)
- TGFBR1 (transforming growth factor beta receptor 1)
- TGFBR2 (transforming growth factor beta receptor 2)
